Phenotype: abnormal cranium size
Species: Mus musculus
Database: Mouse Genome Informatics, Mammalian Phenotype annotations of single-gene genotypes
Description: deviation from the average range of cranium size compared to normal
Identifier: MP:0010031
Parent terms: is a abnormal cranium morphology
Child terms with annotated genes: enlarged cranium (16); increased cranium width (20); small cranium (37); decreased cranium height (43); decreased cranium width (12); increased cranium length (3); increased cranium height (6); decreased cranium length (24)

Genes whose perturbation gives this phenotype (6):
- B3glct (beta-3-glucosyltransferase): B3glct<tm1.2Nari>/B3glct<tm1.2Nari> PMID:31600785
- Bmp5 (bone morphogenetic protein 5): Bmp5<cfe-se7J>/Bmp5<cfe-se7J> PMID:26234751
- Eif4h (eukaryotic translation initiation factor 4H): Eif4h<Gt(Ex279)Byg>/Eif4h<Gt(Ex279)Byg> PMID:22234171
- Lmna (lamin A): Lmna<Dhe>/Lmna<+> PMID:20376364
- Ptpn11 (protein tyrosine phosphatase, non-receptor type 11): Ptpn11<tm4.2Bgn>/Ptpn11<+> PMID:21339643; Ptpn11<tm1.1Ics>/Ptpn11<+> PMID:25288766
- Raf1 (Raf1 proto-oncogene, serine/threonine kinase): Raf1<tm2.1Ara>/Raf1<tm2.1Ara> PMID:22826437

Further genes annotated to more specific terms (105):
- Slx4 (SLX4 structure-specific endonuclease subunit)
- Dnah5 (dynein, axonemal, heavy chain 5)
- Rgsc803
- Axin2 (axin 2)
- Kptn (kaptin)
- Ror2 (receptor tyrosine kinase-like orphan receptor 2)
- Sumf1 (sulfatase modifying factor 1)
- Gldc (glycine decarboxylase)
- Gpc6 (glypican 6)
- Ogt (O-linked N-acetylglucosamine (GlcNAc) transferase (UDP-N-acetylglucosamine:polypeptide-N-acetylglucosaminyl transferase))
- Rpl5 (ribosomal protein L5)
- Tbx15 (T-box 15)
- Arsb (arylsulfatase B)
- Sox9 (SRY (sex determining region Y)-box 9)
- Fgfrl1 (fibroblast growth factor receptor-like 1)
- Plcb1 (phospholipase C, beta 1)
- Fgfr2 (fibroblast growth factor receptor 2)
- Lama2 (laminin, alpha 2)
- Sos1 (SOS Ras/Rac guanine nucleotide exchange factor 1)
- Col2a1 (collagen, type II, alpha 1)
- Ccn3 (cellular communication network factor 3)
- Alx1 (ALX homeobox 1)
- Slc35a3 (solute carrier family 35 (UDP-N-acetylglucosamine (UDP-GlcNAc) transporter), member 3)
- Tbx1 (T-box 1)
- Fgfr3 (fibroblast growth factor receptor 3)
- Asap1 (ArfGAP with SH3 domain, ankyrin repeat and PH domain1)
- can (cartilage anomaly)
- Stra6 (stimulated by retinoic acid gene 6)
- Otx2 (orthodenticle homeobox 2)
- Zfhx4 (zinc finger homeodomain 4)
- Eya1 (EYA transcriptional coactivator and phosphatase 1)
- Mir92-1 (microRNA 92-1)
- Cxxc5 (CXXC finger 5)
- Tent5a (terminal nucleotidyltransferase 5A)
- Ift80 (intraflagellar transport 80)
- Hmga2 (high mobility group AT-hook 2)
- Chuk (conserved helix-loop-helix ubiquitous kinase)
- Gy (gyro deletion region)
- Jam3 (junction adhesion molecule 3)
- Vax1 (ventral anterior homeobox 1)
- Amer1 (APC membrane recruitment 1)
- L1cam (L1 cell adhesion molecule)
- Rdns
- Dph1 (diphthamide biosynthesis 1)
- Chd7 (chromodomain helicase DNA binding protein 7)
- Rsph9 (radial spoke head 9 homolog (Chlamydomonas))
- ur (urogenital)
- Smoc2 (SPARC related modular calcium binding 2)
- Adamtsl2 (ADAMTS-like 2)
- Lztr1 (leucine-zipper-like transcriptional regulator, 1)
- Mnt (max binding protein)
- Ids (iduronate 2-sulfatase)
- Trim37 (tripartite motif-containing 37)
- Dbf (doublefoot)
- Col18a1 (collagen, type XVIII, alpha 1)
- sbse
- Hc (hemolytic complement)
- Med31 (mediator complex subunit 31)
- Rgsc576
- Ddr2 (discoidin domain receptor family, member 2)
- Map2k1 (mitogen-activated protein kinase kinase 1)
- Abl1 (Abl proto-oncogene 1, non-receptor tyrosine kinase)
- Nppc (natriuretic peptide type C)
- pc (phocomelic)
- ocd (osteochondrodystrophy)
- Fbn1 (fibrillin 1)
- Lrp6 (low density lipoprotein receptor-related protein 6)
- Efnb1 (ephrin B1)
- Hspg2 (perlecan (heparan sulfate proteoglycan 2))
- Ddx10 (DEAD box helicase 10)
- Sostdc1 (sclerostin domain containing 1)
- Pfas (phosphoribosylformylglycinamidine synthase (FGAR amidotransferase))
- Hydin (HYDIN, axonemal central pair apparatus protein)
- Mmp14 (matrix metallopeptidase 14 (membrane-inserted))
- Ankrd11 (ankyrin repeat domain 11)
- Zic3 (zinc finger protein of the cerebellum 3)
- Kras (Kras proto-oncogene, GTPase)
- Papss2 (3'-phosphoadenosine 5'-phosphosulfate synthase 2)
- Bbs5 (Bardet-Biedl syndrome 5)
- cby (chubby)
- Hnrnph2 (heterogeneous nuclear ribonucleoprotein H2)
- Clcn7 (chloride channel, voltage-sensitive 7)
- Spry2 (sprouty RTK signaling antagonist 2)
- Gtf2ird1 (general transcription factor II I repeat domain-containing 1)
- Tnfsf11 (tumor necrosis factor (ligand) superfamily, member 11)
- Rpl38 (ribosomal protein L38)
- Gli3 (GLI-Kruppel family member GLI3)
- Crkl (Crk like proto-oncogene, adaptor protein)
- Gja1 (gap junction protein, alpha 1)
- Adamts17 (ADAM metallopeptidase with thrombospondin type 1 motif 17)
- Rps6ka3 (ribosomal protein S6 kinase A3)
- Postn (periostin, osteoblast specific factor)
- Evc2 (EvC ciliary complex subunit 2)
- Pappa2 (pappalysin 2)
- Hcfc1 (host cell factor C1)
- Phex (phosphate regulating endopeptidase homolog, X-linked)
- Idua (iduronidase, alpha-L)
- Mmp16 (matrix metallopeptidase 16)
- Dym (dymeclin)
- Fgfr1 (fibroblast growth factor receptor 1)
- Sh3pxd2b (SH3 and PX domains 2B)
- Cpap (centrosome assembly and centriole elongation protein)
- Mir140 (microRNA 140)
- Npr2 (natriuretic peptide receptor 2)
- frg
